Regulon: SPL15 binding targets
Species: Arabidopsis thaliana
Database: Plant Cistrome DAP-seq (O'Malley et al. 2016)
Family: SBP
Product: squamosa promoter binding protein-like 15
GEO sample: GSM1925633
Assay: DAP-seq on native, methylated leaf genomic DNA
Peaks: 328
Target rule: peak summit from 1,000 bp upstream to 200 bp downstream of the gene start

Genes with a peak near their start (120):
AGL8, ARF8, ASPG1, AT1G01450, AT1G06270, AT1G10980, AT1G11940, AT1G12938, AT1G21420, AT1G28327, AT1G31080, AT1G45688, AT1G47497, AT1G47980, AT1G48315, AT1G49520, AT1G51810, AT1G53710, AT1G56320, AT1G62490, AT1G62500, AT1G76210, AT1G76580, AT1G77640, AT2G01010,
AT2G01023, AT2G07687, AT2G08986, AT2G21220, AT2G23440, AT2G28680, AT2G30310, AT2G34990, AT2G39490, AT2G39500, AT2G43470, AT3G01085, AT3G04980, AT3G09585, AT3G10300, AT3G12835, AT3G12840, AT3G13223, AT3G13224, AT3G13590, AT3G15604, AT3G16270, AT3G18120, AT3G20220, AT3G28500,
AT3G50895, AT3G57540, AT3G60238, AT3G62890, AT4G02420, AT4G09130, AT4G10130, AT4G10140, AT4G15740, AT4G19430, AT4G19970, AT4G22160, AT4G22485, AT4G22505, AT4G22630, AT4G27700, AT4G31740, AT4G36090, AT5G01732, AT5G05050, AT5G10020, AT5G10340, AT5G10980, AT5G23700, AT5G48350,
AT5G49470, AT5G59330, AT5G65340, ATOEP16-4, AUF1, CHR18, CKX3, CLE40, CLPP4, CNGC15, EMB1270, ERF2, EXPA12, FAR5, FBH4, FSD1, GER2, GIP1, GPX8, GRP16, HA11, HPL1, ILR1, MAPKKK5, MEE3,
NCED3, PAB6, PDE312, RAC3, RBP47C', RLM1, ROPGEF14, RRS1, SHA, SIEL, SPPL4, TBL16, TEL1, TIM23-3, TPD1, TPS11, VIN3, XTH14, YUC11, ZW2
